L-tryptophan catabolic process
Xenopus tropicalis, Gene Ontology annotations

The chemical reactions and pathways resulting in the breakdown of L-tryptophan.

Identifier: GO:0006569
Synonyms: tryptophan breakdown; tryptophan catabolism; tryptophan degradation
Parent terms: is a amino acid catabolic process; is a aromatic amino acid catabolic process; is a indole-containing compound catabolic process; is a proteinogenic amino acid catabolic process
Aspect: biological process
Evidence codes: IBA biological aspect of ancestor; IEA electronic annotation; ISS sequence or structural similarity

Genes annotated directly (6):
- acmsd (aminocarboxymuconate semialdehyde decarboxylase): acts upstream of or within, IEA
- haao (3-hydroxyanthranilate 3,4-dioxygenase): acts upstream of or within, IEA
- ido2 (indoleamine 2,3-dioxygenase 2): acts upstream of or within, IEA | involved in, IBA
- kmo (kynurenine 3-monooxygenase (kynurenine 3-hydroxylase)): acts upstream of or within, IEA
- kynu (kynureninase): acts upstream of or within, IEA | involved in, IBA
- tdo2 (tryptophan 2,3-dioxygenase): acts upstream of or within, ISS; IEA | involved in, IBA
